Organism: Homo sapiens
Source: Harmonizome dataset Reactome Pathways 2014
Set type: pathway

Genes (43):
- GTF2H3 (general transcription factor IIH subunit 3)
- GTF2H1 (general transcription factor IIH subunit 1)
- GTF2H4 (general transcription factor IIH subunit 4)
- GTF2E1 (general transcription factor IIE subunit 1)
- TAF10 (TATA-box binding protein associated factor 10)
- POLR2K (RNA polymerase II, I and III subunit K)
- GTF2F2 (general transcription factor IIF subunit 2)
- POLR2G (RNA polymerase II subunit G)
- POLR2D (RNA polymerase II subunit D)
- POLR2H (RNA polymerase II, I and III subunit H)
- POLR2L (RNA polymerase II, I and III subunit L)
- TAF6 (TATA-box binding protein associated factor 6)
- TAF1 (TATA-box binding protein associated factor 1)
- MNAT1 (MNAT1 component of CDK activating kinase)
- POLR2A (RNA polymerase II subunit A)
- POLR2B (RNA polymerase II subunit B)
- POLR2E (RNA polymerase II, I and III subunit E)
- GTF2F1 (general transcription factor IIF subunit 1)
- GTF2H2 (general transcription factor IIH subunit 2)
- TAF13 (TATA-box binding protein associated factor 13)
- POLR2J (RNA polymerase II subunit J)
- TAF4 (TATA-box binding protein associated factor 4)
- TAF3 (TATA-box binding protein associated factor 3)
- ERCC3 (ERCC excision repair 3, TFIIH core complex helicase subunit)
- ERCC2 (ERCC excision repair 2, TFIIH core complex helicase subunit)
- POLR2I (RNA polymerase II subunit I)
- TAF9B (TATA-box binding protein associated factor 9b)
- TAF11 (TATA-box binding protein associated factor 11)
- GTF2E2 (general transcription factor IIE subunit 2)
- CDK7 (cyclin dependent kinase 7)
- GTF2A2 (general transcription factor IIA subunit 2)
- TBP (TATA-box binding protein)
- TAF1L (TATA-box binding protein associated factor 1 like)
- GTF2B (general transcription factor IIB)
- TAF9 (TATA-box binding protein associated factor 9)
- POLR2C (RNA polymerase II subunit C)
- CCNH (cyclin H)
- TAF12 (TATA-box binding protein associated factor 12)
- TAF5 (TATA-box binding protein associated factor 5)
- POLR2F (RNA polymerase II, I and III subunit F)
- TAF4B (TATA-box binding protein associated factor 4b)
- TAF2 (TATA-box binding protein associated factor 2)
- GTF2A1 (general transcription factor IIA subunit 1)

Gene list: RNA Polymerase II Transcription Initiation And Promoter Clearance
Link: http://www.reactome.org/PathwayBrowser/#/R-HSA-76042
